Organism: Homo sapiens
Source: HGNC gene groups

Members (7):
CHMP2A, CHMP2B, CHMP3, CHMP4A, CHMP4B, CHMP4C, CHMP6

Further genes annotated to more specific terms (5):
- CHMP1A (charged multivesicular body protein 1A)
- CHMP1B (charged multivesicular body protein 1B)
- CHMP5 (charged multivesicular body protein 5)
- CHMP7 (charged multivesicular body protein 7)
- IST1

Gene group: ESCRT-III
Identifier: HGNC group 1118
Parent terms: subgroup of ESCRT complexes
Child terms with annotated genes: ESCRT-III associated factors (5)
